# small conductance calcium-activated potassium channel activity

Organism: Mus musculus
Source: Gene Ontology annotations
Aspect: molecular function
Evidence codes: IBA biological aspect of ancestor; IDA direct assay; IEA electronic annotation; IMP mutant phenotype; ISO sequence orthology; ISS sequence or structural similarity

Enables the transmembrane transfer of potassium by a channel with a unit conductance of 2 to 20 picoSiemens that opens in response to stimulus by internal calcium ions. Small conductance calcium-activated potassium channels are more sensitive to calcium than are large conductance calcium-activated potassium channels. Transport by a channel involves catalysis of facilitated diffusion of a solute (by an energy-independent process) involving passage through a transmembrane aqueous pore or channel, without evidence for a carrier-mediated mechanism.

Genes annotated directly (4):
- Kcnn1 (potassium intermediate/small conductance calcium-activated channel, subfamily N, member 1): enables, IEA; ISS; IBA; ISO; 1 more
- Kcnn2 (potassium intermediate/small conductance calcium-activated channel, subfamily N, member 2): enables, IDA PMID:11557517; IDA PMID:13679367; IDA PMID:14657188; IMP (occurs in regular atrial cardiac myocyte; part of membrane repolarization during atrial cardiac muscle cell action potential) PMID:19139040; 5 more
- Kcnn3 (potassium intermediate/small conductance calcium-activated channel, subfamily N, member 3): enables, IEA; IBA; ISO
- Kcnn4 (potassium intermediate/small conductance calcium-activated channel, subfamily N, member 4): enables, IEA

Identifier: GO:0016286
Synonyms: SK calcium-activated potassium channel activity; SK KCa channels; small conductance KCa channels
Parent terms: is a calcium-activated potassium channel activity
